Organism: Rattus norvegicus
Source: Rat Genome Database disease ontology annotations
Evidence codes: ISO sequence orthology

Genes annotated directly (15):
- Aff2 (ALF transcription elongation factor 2): ISO from ClinVar
- Ankrd11 (ankyrin repeat domain 11): ISO from ClinVar
- Cntn6 (contactin 6): ISO from ClinVar PMID:21681106
- Col2a1 (collagen type II alpha 1 chain): ISO from ClinVar PMID:25741868
- Eftud2 (elongation factor Tu GTP binding domain containing 2): ISO from ClinVar PMID:25741868
- Hnrnpk (heterogeneous nuclear ribonucleoprotein K): ISO from ClinVar PMID:25741868
- Irf6 (interferon regulatory factor 6): ISO from ClinVar
- Kmt2c (lysine methyltransferase 2C): ISO from ClinVar PMID:25741868
- Kmt2d (lysine methyltransferase 2D): ISO from ClinVar PMID:21280141
- Lama1 (laminin subunit alpha 1): ISO from ClinVar PMID:25105227
- Poc1a (POC1 centriolar protein A): ISO from ClinVar PMID:25741868
- Scn2a (sodium voltage-gated channel alpha subunit 2): ISO from ClinVar PMID:28492532
- Selenon (selenoprotein N): ISO from ClinVar PMID:12192640
- Setd5 (SET domain containing 5): ISO from ClinVar PMID:25741868
- Wbp11 (WW domain binding protein 11): ISO from ClinVar PMID:25741868

Disease: Velopharyngeal Insufficiency
Failure of the SOFT PALATE to reach the posterior pharyngeal wall to close the opening between the oral and nasal cavities. Incomplete velopharyngeal closure is primarily related to surgeries (ADENOIDECTOMY; CLEFT PALATE) or an incompetent PALATOPHARYNGEAL SPHINCTER. It is characterized by hypernasal speech.
Identifier: DOID:9008682
Synonyms: Inadequate Velopharyngeal Closure; Palatopharyngeal Incompetence; Velopharyngeal Closures, Inadequate; Velopharyngeal Incompetence
Parent terms: is a Mouth Abnormalities; is a Pharyngeal Diseases
